ANXA8 (Homo sapiens): relations recorded in curated interaction databases

ANXA8 interacts with ACD (IntAct/BioGRID) [PMID 21044950]; ACTA1 (IntAct/BioGRID) [PMID 16638567, 26186194, 28514442, 33961781]; AGPAT1 (BioGRID) [PMID 33961781]; APP (BioGRID) [PMID 21832049]; ATXN1 (IntAct) [PMID 32814053]; BAG6 (IntAct) [PMID 32814053]; C18orf21 (BioGRID) [PMID 33961781]; C1orf35 (BioGRID) [PMID 33961781]; CCR1 (BioGRID) [PMID 33961781]; CDK15 (BioGRID) [PMID 28514442]; CERS3 (BioGRID) [PMID 33961781]; COL26A1 (IntAct) [PMID 32814053]; DDX19B (IntAct/BioGRID) [PMID 26186194, 28514442]; DKK2 (BioGRID) [PMID 33961781]; DNALI1 (IntAct) [PMID 32814053]; DR1 (IntAct) [PMID 32814053]; ECHDC3 (BioGRID) [PMID 35831314]; ERCC3 (BioGRID) [PMID 33961781]; FNDC5 (BioGRID) [PMID 33961781]; FUNDC2 (BioGRID) [PMID 33961781]; GOT1 (BioGRID) [PMID 33961781]; GTF2B (IntAct) [PMID 32814053]; GTF3C3 (IntAct) [PMID 32814053]; HCN1 (BioGRID) [PMID 33961781]; HDAC9 (BioGRID) [PMID 33961781].
ANXA8 interacts with HSP90B1 (BioGRID) [PMID 30021884]; HSPB1 (IntAct) [PMID 32814053]; IFNA4 (BioGRID) [PMID 33961781]; KIF1B (IntAct) [PMID 32814053]; KIF3A (IntAct/BioGRID) [PMID 28514442]; KLF11 (IntAct) [PMID 32814053]; KLHL11 (BioGRID) [PMID 33961781]; LMNA (BioGRID) [PMID 32344865]; MBNL1 (BioGRID) [PMID 33961781]; MMAB (BioGRID) [PMID 35831314]; NAMPT (BioGRID) [PMID 35831314]; NEFL (IntAct) [PMID 32814053]; NRSN1 (BioGRID) [PMID 33961781]; OR2A4 (BioGRID) [PMID 33961781]; PCP4 (BioGRID) [PMID 33961781]; PDE4DIP (IntAct/BioGRID) [PMID 28514442, 33961781]; PEX1 (IntAct) [PMID 32814053]; PHF11 (BioGRID) [PMID 33961781]; PINK1 (BioGRID) [PMID 33961781]; POU3F3 (BioGRID) [PMID 33961781]; PRPS1 (IntAct) [PMID 32814053]; PTDSS1 (BioGRID) [PMID 33961781]; RDH12 (IntAct/BioGRID) [PMID 21988832]; RIPPLY3 (BioGRID) [PMID 33961781]; RNF11 (IntAct) [PMID 32814053].
ANXA8 interacts with RNF115 (BioGRID) [PMID 33961781]; SARAF (BioGRID) [PMID 33961781]; SH2D3A (BioGRID) [PMID 33961781]; SIK1 (BioGRID) [PMID 33961781]; SLC25A6 (BioGRID) [PMID 33961781]; SOD1 (IntAct) [PMID 32814053]; SOX2 (BioGRID) [PMID 34732716]; SRRT (BioGRID) [PMID 33961781]; SSUH2 (BioGRID) [PMID 33961781]; ST6GALNAC6 (BioGRID) [PMID 33961781]; ST7 (BioGRID) [PMID 33961781]; STK11 (BioGRID) [PMID 33961781]; TARDBP (IntAct) [PMID 32814053]; TBC1D22B (IntAct/BioGRID) [PMID 28514442]; TERF1 (IntAct/BioGRID) [PMID 21044950]; TERF2IP (IntAct/BioGRID) [PMID 21044950]; TINF2 (IntAct/BioGRID) [PMID 21044950]; TREX2 (BioGRID) [PMID 33961781]; TRIM25 (BioGRID) [PMID 29117863]; UCHL5 (BioGRID) [PMID 21800051]; UPK1A (BioGRID) [PMID 33961781]; WFS1 (IntAct) [PMID 32814053].